Organism: Rattus norvegicus
Source: Reactome, Enrichment Map gene sets
Note: members projected from human orthologs

Genes (15):
Hmgb1, Dffa, Kpna1, Kpnb1, Hmgb1l2, H1f5, Hmgb1l1, LOC134483981, Dffb, Hmgb2, H1f1, H1f0, H1f4, Casp3, H1f2

Pathway: Apoptosis induced DNA fragmentation
Identifier: 10185183
